# post-transcriptional regulation of gene expression

Organism: Escherichia coli K-12
Source: Gene Ontology annotations
Aspect: biological process
Evidence codes: IBA biological aspect of ancestor; IDA direct assay; IEA electronic annotation; IMP mutant phenotype

Any process that modulates the frequency, rate or extent of gene expression after the production of an RNA transcript.

Genes annotated directly (2):
- pdeR (cyclic di-GMP phosphodiesterase PdeR): acts upstream of or within, IMP PMID:11260472
- proQ (RNA chaperone ProQ): acts upstream of or within, IDA PMID:21381725 | involved in, IEA; IBA

Further genes annotated to more specific terms (57):
- accD (acetyl-CoA carboxyltransferase subunit beta)
- acnB (AcnB)
- chpB (endoribonuclease toxin ChpB)
- csrA (carbon storage regulator)
- deaD (ATP-dependent RNA helicase DeaD)
- EF-P
- EfpL
- ettA (energy-dependent translational throttle protein EttA)
- hfq (RNA-binding protein Hfq)
- higB (ribosome-dependent mRNA interferase toxin HigB)
- hpf (ribosome hibernation-promoting factor)
- ibpA (small heat shock protein IbpA)
- ihfA (integration host factor subunit alpha)
- ihfB (integration host factor subunit beta)
- lepA (30S ribosomal subunit biogenesis factor LepA)
- lit (cell death peptidase Lit)
- miaA (tRNA dimethylallyltransferase)
- mnmE (5-carboxymethylaminomethyluridine-tRNA synthase GTPase subunit)
- mnmG (5-carboxymethylaminomethyluridine-tRNA synthase subunit MnmG)
- mqsR (mRNA interferase toxin MqsR)
- nudC (RNA decapping hydrolase)
- pcnB (poly(A) polymerase I)
- prfC (peptide chain release factor RF3)
- raiA (ribosome-associated inhibitor A)
- rapZ (RNase adaptor protein RapZ)
- ratA (ribosome association toxin RatA)
- rbbA (ribosome-associated ATPase)
- relE (mRNA interferase toxin RelE)
- rfaH (transcription antiterminator RfaH)
- rmf (ribosome modulation factor)
- rplA (50S ribosomal subunit protein L1)
- rplD (50S ribosomal subunit protein L4)
- rplJ (50S ribosomal subunit protein L10)
- rplM (50S ribosomal subunit protein L13)
- rplT (50S ribosomal subunit protein L20)
- rplY (50S ribosomal subunit protein L25)
- rpmE (50S ribosomal subunit protein L31)
- rppH (RNA pyrophosphohydrolase)
- rpsA (30S ribosomal subunit protein S1)
- rpsD (30S ribosomal subunit protein S4)
- rpsG (30S ribosomal subunit protein S7)
- rpsH (30S ribosomal subunit protein S8)
- rsfS (ribosomal silencing factor RsfS)
- secM (SecA translation regulator)
- selA (selenocysteine synthase)
- selB (selenocysteyl-tRNA-specific translation elongation factor)
- speFL (leader peptide SpeFL)
- thiC (phosphomethylpyrimidine synthase)
- thrS (threonine--tRNA ligase)
- uof (RyhB-regulated fur leader peptide)
- valS (valine--tRNA ligase)
- yafO (ribosome-dependent mRNA interferase toxin YafO)
- yeaK (mischarged aminoacyl-tRNA deacylase)
- yebC (putative transcriptional regulator YebC)
- yeeN (putative transcriptional regulator YeeN)
- yigZ (IMPACT family member YigZ)
- yoeB (ribosome-dependent mRNA interferase toxin YoeB)

Identifier: GO:0010608
Synonyms: posttranscriptional regulation of gene expression
Parent terms: is a regulation of gene expression
Child terms with annotated genes: regulation of translation (51); post-transcriptional gene silencing (2); regulation of RNA stability (11)
